Organism: Canis lupus familiaris
Source: Gene Ontology annotations
Aspect: biological process
Evidence codes: IBA biological aspect of ancestor; IEA electronic annotation; ISS sequence or structural similarity

Genes annotated directly (1):
- CFTR (CF transmembrane conductance regulator): involved in, IEA; ISS

Genes annotated directly: involved in, IBA (7):
- A0A8I3MG14
- BCL2L11 (BCL2 like 11)
- LOC119868947 (transmembrane protein 258-like)
- LOC119872320 (transmembrane protein 258-like)
- TMEM258 (transmembrane protein 258)
- UFC1 (ubiquitin-fold modifier conjugating enzyme 1)
- UFM1 (ubiquitin fold modifier 1)

Genes annotated directly: involved in, IEA (50):
NRBF2, ATF4, TMX1, NOD1, EIF2AK3, TMTC3, NFE2L2, ERP44, JUN, EIF2S1, BBC3, ERN1, CDK5RAP3, BCAP31, QRICH1, CREB3L3, DDIT3, USP19, ERO1A, MAP3K5, ALOX15, MARCKS, CEBPB, ATF6, SCAMP5,
CXCL8, MBTPS2, NIBAN1, DDRGK1, ERN2, TMEM33, CREB3L2, ATF3, PIK3R2, OS9, NCK2, PTPN1, GSK3B, TRIB3, PRKN, UFL1, NCK1, HYOU1, SEC16A, RASGRF2, A0A8I3S8W0, EIF2B5, ERP27, GORASP2, DNAJC10

Genes annotated directly: involved in, IBA; IEA (10):
P4HB, PDIA2, PDIA3, PDIA4, PDIA6, PPP1R15A, PPP1R15B, RNF183, THBS4, TMEM259

Further genes annotated to more specific terms (107):
A0A8I3PCT1, AATF, AFG2B, AMFR, ANKZF1, APAF1, ATF6B, AUP1, BAG6, BAK1, BCL7B, CALR, CALR3, CANX, CCDC47, CLGN, CREB3, DAB2IP, DERL2, DERL3, DNAJB12, DNAJB2, DNAJB9, ECPAS, EDEM1,
EDEM2, EDEM3, EIF4G1, ERLEC1, ERLIN1, ERLIN2, FAF1, FAF2, FBXO17, FBXO2, FBXO27, FBXO44, FBXO6, FOXRED2, GET4, HERPUD1, HERPUD2, HM13, HSP90B1, HSPA5, JKAMP, LOC102153893, LOC119873342, LOC119877792, LOC480667,
MAN1A2, MANF, MARCHF6, NCCRP1, NPLOC4, PARP16, PARP6, RCN3, RHBDD1, RNF103, RNF121, RNF139, RNF145, RNF175, RNF186, RNF5, RNF7, RPAP2, SEL1L, SELENOK, SELENOS, SERP1, SERP2, SESN2, SGTA,
STT3B, STUB1, SYVN1, TMBIM4, TMCO1, TMEM117, TMEM129, TMEM238L, TMEM67, TMTC4, TMUB1, TMUB2, TOR1A, TRIM25, TSLIG1, UBE2G2, UBE2J1, UBE2J2, UBE4A, UBE4B, UBQLN1, UBXN10, UBXN4, UBXN8, UFD1,
UGGT1, UGGT2, VAPB, VCP, WFS1, XBP1, YOD1

GO term: response to endoplasmic reticulum stress
Any process that results in a change in state or activity of a cell (in terms of movement, secretion, enzyme production, gene expression, etc.) as a result of a stress acting at the endoplasmic reticulum. ER stress usually results from the accumulation of unfolded or misfolded proteins in the ER lumen.
Identifier: GO:0034976
Synonyms: cellular response to endoplasmic reticulum stress; ER stress response; response to ER stress
Parent terms: is a cellular response to stress
Child terms with annotated genes: ER overload response (4); endoplasmic reticulum unfolded protein response (44); regulation of translation in response to endoplasmic reticulum stress (6); ERAD pathway (82); endoplasmic reticulum stress-induced pre-emptive quality control (2); intrinsic apoptotic signaling pathway in response to endoplasmic reticulum stress (21)
